# PMC3672751-bcr3403-S15.XLS-up 2 Unique To mesenchyme-Genes Upregulated In Basal Tumours In At Least 2 Datasets Unique To Mesenchymal Signature

Organism: Homo sapiens
Source: Enrichr library Rummagene signatures
Set type: gene sets mined from supplementary tables of open-access papers
Resource: https://rummagene.com/

Labelled up (174):
ABLIM3, ACTC1, ADAM12, ADAM19, ADGRA2, AFF2, AGTR2, AKT2, AKT3, ALAS2, ALX3, ANGPTL1, APLNR, ARMC9, ASB4, AURKA, B3GALT1, BCL6B, C1QB, C1QTNF7, C5AR1, CACNG8, CAMK2A, CBLN4, CD248,
CD38, CD40, CD93, CDH5, CDON, CLCN5, CLDN5, CNRIP1, CORO1A, CRABP1, CREB5, CTNNA2, DKK1, DLK1, DMRT2, DNER, DPYSL4, EBF1, EBF3, EDNRA, ERG, F13A1, FABP7, FGF18, FGF7,
FLI1, FLT4, FNDC5, FOXP2, GABRA4, GAP43, GARRE1, GDF10, GIMAP4, GINS2, GJC1, GLIPR2, GMDS, GNB4, GNGT2, GPR88, HAPLN1, HBE1, HDAC2, HECW2, HMMR, HOXA10, HOXD8, HPGD, KCNA5,
KCND2, KCNE3, KCNJ8, KERA, KIF1B, KIF26A, KIF26B, KLF12, KLF14, KLHL4, KNL1, LAMA4, LAPTM5, LDB2, LHX9, LIMCH1, LOXL2, LRRC17, LRRN1, LSS, LYVE1, MAB21L1, MCM10, MEGF10, MEOX2,
MGAT3, MNDA, MRC1, MRC2, MYCT1, MYH3, NAP1L2, NCAM1, NDC80, NFIB, NID2, NPR3, NR2F1, NRP2, OGN, OLFML1, OSR2, PAQR8, PCBP3, PCDH10, PCDH12, PCDH17, PCDH19, PDE7B, PDE8A,
PDGFRA, PDGFRB, PF4, PF4V1, PITX2, PJA1, PRND, PROKR1, PRR11, PYHIN1, QKI, RAB6B, RAD51AP1, RAPGEF3, RASGRP3, RHOBTB1, RNF24, RUNX1T1, SACS, SEMA5A, SGCD, SH3GL3, SHOX2, SLC35F1, SLC4A1,
SMARCA2, SNCA, SP5, SRD5A2, ST6GALNAC5, STMN4, TBX15, TBX4, TEK, TGFBI, TLL1, TM6SF1, TMEFF2, TMEM100, TMOD2, TNNT1, TRAM2, TUBB3, TWIST2, TYROBP, ZEB2, ZNF286A, ZNF286B, ZNF334

Study: PMC3672751
